# positive regulation of bone mineralization involved in bone maturation

Organism: Gallus gallus
Source: Gene Ontology annotations
Aspect: biological process
Evidence codes: IEA electronic annotation

Any process that activates or increases the frequency, rate or extent of bone mineralization involved in bone maturation.

Genes annotated directly (1):
- BMP2 (bone morphogenetic protein 2): involved in, IEA

Identifier: GO:1900159
Synonyms: up regulation of bone mineralization involved in bone maturation; up-regulation of bone mineralization involved in bone maturation; upregulation of bone mineralization involved in bone maturation
Parent terms: is a positive regulation of bone mineralization
Regulates: positively regulates bone mineralization involved in bone maturation
